Panobinostat
Mus musculus, miEAA, SM2miR mature

microRNAs (2):
- mmu-miR-21a-5p
- mmu-miR-20a-5p
